Organism: Homo sapiens
Source: Enrichr library Rummagene transcription factors
Set type: gene sets mined from supplementary tables of open-access papers
Resource: https://rummagene.com/

Genes (59):
PC PCBD1 PCCA PCCB PCDH15 PCK1 PCNT PDHA1 PDHB PDHX PDP1 PDX1 PET100 PHGDH PHOX2B PKD2 PKHD1 PKLR PLEC PLOD1 PMM2 PMP22 PNP PNPLA1 PNPO
PNPT1 POLG POMC POMT1 POMT2 POU1F1 POU3F4 POU4F3 PPM1K PRKAG2 PRODH PROP1 PROS1 PRPS1 PSAP PSAT1 PSEN1 PSPH PTF1A PTPN11 PTPRC PTPRQ PTS QDPR RAB18
RAB3GAP1 RAB3GAP2 RAF1 RAG1 RAG2 RB1 RBBP8 RET RPS19

Set: PMC7378272-mmc1.docx-0-PAX8 PAX8
Study: PMC7378272
